Organism: Mus musculus
Source: Alliance of Genome Resources curated wild-type expression
Aspect: anatomical structure

Genes expressed here (20):
- Acta2 (actin alpha 2, smooth muscle, aorta): (TS22, immunohistochemistry) PMID:21956870; (TS22, immunohistochemistry) PMID:11877460
- Bmp4 (bone morphogenetic protein 4): (TS22, RNA in situ) PMID:7589793
- Ccn5 (cellular communication network factor 5): (TS24, immunohistochemistry) PMID:18481203
- Foxc1 (forkhead box C1): (TS21, RNA in situ) PMID:10474162
- Gpc6 (glypican 6): (TS21, RNA in situ) PMID:10480909
- Gpx2 (glutathione peroxidase 2): (TS22, RNA in situ) PMID:21323725
- Mest (mesoderm specific transcript): (TS20, RNA in situ)
- Nbn (nibrin): (TS22, RNA in situ) PMID:10915761
- Nrbp2 (nuclear receptor binding protein 2): (TS22, RNA in situ) PMID:18619852
- Pdgfa (platelet derived growth factor, alpha): (TS22, RNA in situ) PMID:1451656
- Pdgfra (platelet derived growth factor receptor, alpha polypeptide): (TS22, RNA in situ) PMID:1451656
- Pkdcc (protein kinase domain containing, cytoplasmic): (TS21, knock-in reporter) PMID:19465597
- Plpp3 (phospholipid phosphatase 3): (TS18, knock-in reporter) PMID:19123136
- Rdh10 (retinol dehydrogenase 10 (all-trans)): (TS22, RNA in situ) PMID:17849458
- Rhoa (ras homolog family member A): (TS19, immunohistochemistry) PMID:11877460; (TS22, immunohistochemistry) PMID:11877460
- Sox9 (SRY (sex determining region Y)-box 9): (TS22, immunohistochemistry) PMID:28827394
- Srf (serum response factor): (TS19, immunohistochemistry) PMID:11877460; (TS23, immunohistochemistry) PMID:11877460
- Tcf21 (transcription factor 21): (TS26, RNA in situ) PMID:9733105; (TS22, RNA in situ) PMID:9733105
- Tgfb1 (transforming growth factor, beta 1): (TS22, RNA in situ) PMID:2015789; (TS24, RNA in situ) PMID:2015789; 1 more
- Thbs2 (thrombospondin 2): (TS24, RNA in situ) PMID:8400410

Further genes annotated to more specific terms (36):
Ahr Axin2 Col6a1 Cyp26a1 Des Eln Fgf10 Foxf1 Foxf2 Gli1 Gli2 Gpx3 Hgf Hoxa2 Hoxa5 Hoxb3 Hoxb4 Isl1 Kit Mfap4 Mgp Myc Neo1 Nfix Notum
Pbx3 Plxna1 Ptch1 Ptn Rarb Rarg Sfi1 Spred2 Tgfb1i1 Tnfrsf19 Wwp2

Structure: bronchus mesenchyme
Identifier: EMAPA:32690
Parent terms: is a respiratory system mesenchyme; part of bronchus
Child terms with annotated genes: main bronchus mesenchyme (21); lobar bronchus mesenchyme (22)
